Gene list: DOPAMINE
Species: Homo sapiens
Database: Harmonizome dataset DGIdb Drug Targets 2026
Description: Catechol in which the hydrogen at position 4 is substituted by a 2-aminoethyl group. (Chemical Entities of Biological Interest Ontology, CHEBI_18243)
Link: https://dgidb.org/results?searchType=drug&searchTerms=DOPAMINE
Set type: drug
Association: protein-drug associations by data aggregation and curation
Measurement: association by data aggregation

Genes (21):
ADRA2A, DRD5, DRD4, ADRA2B, DRD1, ADRA1B, ADRA1D, DRD2, DRD3, MPHOSPH8, ADRA2C, ADRA1A, HIF1A, RECQL, APEX1, FEN1, KDM4E, HSD17B10, TP53, NFE2L2, EHMT2
